DISEASES Text-mining Gene-Disease Association Evidence Scores
Organism: Homo sapiens
Source: Harmonizome
gene-disease co-occurrence scores from text-mining biomedical abstracts

maxillary sinus adenoid cystic carcinoma: IL2
myoclonic cerebellar dyssynergia: VIM
  OMIM mapping confirmed by DO. [SN]. (Human Disease Ontology, DOID_12707)
pilar sheath acanthoma: CLEC2A
soft palate cancer: ALPI
auditory agnosia: TAGAP, CA3
  An agnosia that is a loss of the ability to distinguishing environmental and non-verbal auditory cues including difficulty distinguishing speech from non-speech sounds even though hearing is usually normal. (Human Disease Ontology, DOID_0060137)
spinal cord primitive neuroectodermal neoplasm: INA
transient neonatal thrombocytopenia: TRIM21, CD79A
seminal vesicle adenocarcinoma: KRT20, EDA, KLK3, KRT7, NMU, ACP3
  A male reproductive organ cancer that derives_from epithelial cells of glandular origin. (Human Disease Ontology, DOID_14545)
adult spinal muscular atrophy: COL6A1, GPR162
  OMIM mapping confirmed by DO. [SN]. (Human Disease Ontology, DOID_0050529)
paranasal sinus lymphoma: PIDD1
prostatic urethral cancer: ACP3
pediatric ovarian germ cell tumor: ENO2
endometrial transitional cell carcinoma: CDKN2A
rete testis neoplasm: ENO2, CALB2, KRT20, THBD, AFP, KLK3
gastric signet ring cell adenocarcinoma: CDH1
benign pleural mesothelioma: F8, INS
small intestine leiomyosarcoma: ANO1, IHH, IGF2, CD34, GCG
  A small intestine sarcoma that affects the involuntary smooth muscles of the small intestines. (Human Disease Ontology, DOID_5271)
juvenile astrocytoma: YWHAE, CALR
pulmonary alveolar microlithiasis: SLC34A2, SLC34A1, SFTPD, SMUG1, FGF23
  OMIM mapping confirmed by DO. [SN]. (Human Disease Ontology, DOID_12117)
carbamoyl phosphate synthetase i deficiency disease: CPS1, OTC, NAGS, ROM1, HMOX2
  An amino acid metabolic disorder that involves accumulation of ammonia in the blood. (Human Disease Ontology, DOID_9280)
middle ear carcinoma: RECK, MMP9, ZNF135
  A middle ear cancer that has_material_basis_in abnormally proliferating cells derives_from epithelial cells. (Human Disease Ontology, DOID_4893)
gastrointestinal neuroendocrine benign tumor: CHGA, SST, CD44, CCNB1
eccrine mixed tumor of skin: HBA1, HBA2
bone ewing's sarcoma: EWSR1
  A peripheral primitive neuroectodermal tumor that is located_in bone. (Human Disease Ontology, DOID_3368)
precursor b lymphoblastic lymphoma/leukemia: PTPRJ, CD27
vulvar squamous tumor: MIB1, CDKN2A
facial neuralgia: PLAT
posterolateral myocardial infarction: PCLAF, PF4, ITGA2B, PLAT
partial fetal alcohol syndrome: ACER3, PFAS
  A fetal alcohol spectrum disorder that results in most, but not all, of the growth deficiency and/or craniofacial features of fetal alcohol syndrome including central nervous system dysfunction due to prenatal alcohol exposure. (Human Disease Ontology, DOID_0050666)
primary optic atrophy: FLNA, GCG
